Relations of Homo sapiens RNF39 in MSigDB transcription factor motif sets, through Pathway Commons

RNF39 has its expression controlled by CEBPA; EN1; FOXF2; LEF1; MAZ; SRF; VSX1.